Organism: Homo sapiens
Source: miEAA, GO Annotations indirect mature

microRNAs (283):
hsa-let-7a-3p, hsa-let-7a-5p, hsa-let-7b-3p, hsa-let-7c-5p, hsa-let-7f-1-3p, hsa-let-7f-2-3p, hsa-miR-101-3p, hsa-miR-103a-3p, hsa-miR-106a-5p, hsa-miR-106b-5p, hsa-miR-107, hsa-miR-10a-5p, hsa-miR-10b-5p, hsa-miR-1185-1-3p, hsa-miR-1185-2-3p, hsa-miR-1200, hsa-miR-1253, hsa-miR-126-3p, hsa-miR-1276, hsa-miR-1277-5p, hsa-miR-1285-3p, hsa-miR-1301-3p, hsa-miR-1304-5p, hsa-miR-130a-3p, hsa-miR-130b-3p,
hsa-miR-1321, hsa-miR-134-3p, hsa-miR-135b-5p, hsa-miR-140-3p, hsa-miR-141-3p, hsa-miR-142-5p, hsa-miR-145-5p, hsa-miR-1468-3p, hsa-miR-147a, hsa-miR-153-3p, hsa-miR-15a-5p, hsa-miR-15b-5p, hsa-miR-16-5p, hsa-miR-17-5p, hsa-miR-181c-5p, hsa-miR-182-5p, hsa-miR-1827, hsa-miR-186-5p, hsa-miR-18a-5p, hsa-miR-190a-3p, hsa-miR-1910-3p, hsa-miR-1915-3p, hsa-miR-192-5p, hsa-miR-194-5p, hsa-miR-195-5p,
hsa-miR-196a-5p, hsa-miR-196b-5p, hsa-miR-197-3p, hsa-miR-199a-5p, hsa-miR-19a-3p, hsa-miR-19b-3p, hsa-miR-200c-3p, hsa-miR-202-5p, hsa-miR-203a-3p, hsa-miR-204-5p, hsa-miR-2054, hsa-miR-20a-5p, hsa-miR-20b-5p, hsa-miR-21-5p, hsa-miR-210-3p, hsa-miR-211-5p, hsa-miR-215-5p, hsa-miR-216a-5p, hsa-miR-221-3p, hsa-miR-2278, hsa-miR-23b-3p, hsa-miR-23b-5p, hsa-miR-24-3p, hsa-miR-2682-5p, hsa-miR-26b-5p,
hsa-miR-297, hsa-miR-29b-1-5p, hsa-miR-300, hsa-miR-301a-3p, hsa-miR-301b-3p, hsa-miR-302b-3p, hsa-miR-302c-5p, hsa-miR-302d-3p, hsa-miR-3065-5p, hsa-miR-3120-5p, hsa-miR-3121-3p, hsa-miR-3127-3p, hsa-miR-3153, hsa-miR-3187-5p, hsa-miR-3200-5p, hsa-miR-329-5p, hsa-miR-335-5p, hsa-miR-33a-3p, hsa-miR-342-3p, hsa-miR-34a-5p, hsa-miR-34b-5p, hsa-miR-34c-5p, hsa-miR-3609, hsa-miR-361-3p, hsa-miR-3666,
hsa-miR-3680-3p, hsa-miR-3685, hsa-miR-369-3p, hsa-miR-370-3p, hsa-miR-371a-5p, hsa-miR-371b-5p, hsa-miR-372-3p, hsa-miR-372-5p, hsa-miR-373-3p, hsa-miR-373-5p, hsa-miR-374a-5p, hsa-miR-374b-5p, hsa-miR-378g, hsa-miR-381-3p, hsa-miR-384, hsa-miR-3927-3p, hsa-miR-3978, hsa-miR-409-3p, hsa-miR-424-5p, hsa-miR-4263, hsa-miR-4266, hsa-miR-4270, hsa-miR-4282, hsa-miR-4295, hsa-miR-4310,
hsa-miR-4311, hsa-miR-4316, hsa-miR-4324, hsa-miR-4326, hsa-miR-4438, hsa-miR-4441, hsa-miR-4451, hsa-miR-4464, hsa-miR-4479, hsa-miR-448, hsa-miR-4486, hsa-miR-449a, hsa-miR-449b-5p, hsa-miR-449c-5p, hsa-miR-454-3p, hsa-miR-4649-3p, hsa-miR-4659a-3p, hsa-miR-4659b-3p, hsa-miR-4666a-3p, hsa-miR-4695-5p, hsa-miR-4699-3p, hsa-miR-4709-3p, hsa-miR-4712-5p, hsa-miR-4724-5p, hsa-miR-4726-3p,
hsa-miR-4732-5p, hsa-miR-4739, hsa-miR-4748, hsa-miR-4756-5p, hsa-miR-4761-5p, hsa-miR-4779, hsa-miR-4796-3p, hsa-miR-4799-5p, hsa-miR-488-3p, hsa-miR-495-3p, hsa-miR-497-5p, hsa-miR-5011-5p, hsa-miR-504-5p, hsa-miR-5047, hsa-miR-505-3p, hsa-miR-5087, hsa-miR-511-3p, hsa-miR-515-5p, hsa-miR-5189-5p, hsa-miR-518a-3p, hsa-miR-518b, hsa-miR-518c-3p, hsa-miR-518d-3p, hsa-miR-518f-3p, hsa-miR-519a-3p,
hsa-miR-519b-3p, hsa-miR-519c-3p, hsa-miR-519d-3p, hsa-miR-519e-5p, hsa-miR-520a-3p, hsa-miR-526b-3p, hsa-miR-541-5p, hsa-miR-544b, hsa-miR-545-5p, hsa-miR-548a-3p, hsa-miR-548ag, hsa-miR-548ah-5p, hsa-miR-548ai, hsa-miR-548aj-5p, hsa-miR-548ar-3p, hsa-miR-548aw, hsa-miR-548az-3p, hsa-miR-548ba, hsa-miR-548c-3p, hsa-miR-548e-3p, hsa-miR-548f-3p, hsa-miR-548f-5p, hsa-miR-548g-5p, hsa-miR-548u, hsa-miR-548x-5p,
hsa-miR-551b-5p, hsa-miR-552-5p, hsa-miR-5571-5p, hsa-miR-5582-3p, hsa-miR-5590-3p, hsa-miR-561-3p, hsa-miR-567, hsa-miR-5688, hsa-miR-5689, hsa-miR-5692b, hsa-miR-5692c, hsa-miR-570-3p, hsa-miR-570-5p, hsa-miR-574-5p, hsa-miR-576-5p, hsa-miR-577, hsa-miR-582-5p, hsa-miR-583, hsa-miR-590-5p, hsa-miR-595, hsa-miR-603, hsa-miR-606, hsa-miR-610, hsa-miR-612, hsa-miR-6134,
hsa-miR-616-5p, hsa-miR-630, hsa-miR-6501-3p, hsa-miR-6509-5p, hsa-miR-6511a-5p, hsa-miR-6516-5p, hsa-miR-655-3p, hsa-miR-6733-5p, hsa-miR-6739-5p, hsa-miR-6749-3p, hsa-miR-6754-5p, hsa-miR-6756-3p, hsa-miR-6758-3p, hsa-miR-6758-5p, hsa-miR-6764-5p, hsa-miR-6770-5p, hsa-miR-6777-3p, hsa-miR-6780a-3p, hsa-miR-6783-5p, hsa-miR-6800-5p, hsa-miR-6802-5p, hsa-miR-6806-5p, hsa-miR-6808-5p, hsa-miR-6809-5p, hsa-miR-6818-5p,
hsa-miR-6831-5p, hsa-miR-6832-5p, hsa-miR-6838-5p, hsa-miR-6840-3p, hsa-miR-6856-5p, hsa-miR-6860, hsa-miR-6867-5p, hsa-miR-6872-3p, hsa-miR-6875-3p, hsa-miR-6881-3p, hsa-miR-6888-3p, hsa-miR-6893-5p, hsa-miR-7-5p, hsa-miR-7106-5p, hsa-miR-7113-5p, hsa-miR-7114-5p, hsa-miR-7151-3p, hsa-miR-7156-3p, hsa-miR-7157-5p, hsa-miR-7159-5p, hsa-miR-7161-5p, hsa-miR-7162-3p, hsa-miR-765, hsa-miR-770-5p, hsa-miR-7849-3p,
hsa-miR-7854-3p, hsa-miR-8485, hsa-miR-9-5p, hsa-miR-92a-3p, hsa-miR-93-5p, hsa-miR-940, hsa-miR-944, hsa-miR-98-3p

microRNA set: activin receptor activity (GO:0017002)
